# response to ketone

Organism: Xenopus tropicalis
Source: Gene Ontology annotations
Aspect: biological process
Evidence codes: IEA electronic annotation

A response that results in a state of tolerance to ketone.

Genes annotated directly (1):
- nr3c1 (nuclear receptor subfamily 3 group C member 1): acts upstream of or within, IEA

Further genes annotated to more specific terms (11):
- pnkd (PNKD, MBL domain containing)
- pck1 (phosphoenolpyruvate carboxykinase 1)
- pck2 (phosphoenolpyruvate carboxykinase 2 (mitochondrial))
- bglap (bone gamma-carboxyglutamate protein)
- haghl (hydroxyacylglutathione hydrolase like)
- bglap2 (bone gamma-carboxyglutamate (gla) protein (osteocalcin) 2)
- postn (periostin, osteoblast specific factor)
- ptger4 (prostaglandin E receptor 4)
- ptger2 (prostaglandin E receptor 2)
- gatd1 (glutamine amidotransferase class 1 domain containing 1)
- hagh (hydroxyacylglutathione hydrolase)

Identifier: GO:1901654
Parent terms: is a response to oxygen-containing compound
Child terms with annotated genes: response to vitamin K (3); response to prostaglandin E (2); response to methylglyoxal (4); response to dexamethasone (2); cellular response to ketone (9)
